Set: Hemimegalencephaly
Species: Homo sapiens
Database: Enrichr library Rare Diseases AutoRIF ARCHS4 Predictions
Set type: genes associated with a disease
Resource: https://amp.pharm.mssm.edu/geneshot/

Genes (200):
GNB1, TUBB2B, FAM168A, NGRN, VAT1, DCTN1, CAPRIN1, PAFAH1B1, SYT11, NEO1, MAP4, CLIP2, TUBB, CLTC, SORT1, ROBO1, UCHL1, DYNC1LI2, TMEM59L, FBXL19, YWHAG, PTPRS, AP2B1, PEG10, LLGL1,
LMTK3, KLC2, TUBB3, CLASP1, NLGN2, SPTBN1, SPTAN1, NFASC, SCRN1, GPRIN1, TNPO2, CEP170, DYNLL2, RAI1, GTF2IP4, FNBP1L, GTF2I, CRACD, KIF3C, TTYH3, CACNG4, DPYSL5, DCAF7, RIMS3, DDR1,
L1CAM, SREBF2, EXOC7, AFAP1, PPP2R5B, ZC3H7B, SEZ6L2, CELSR3, UBA1, CDK5R1, CHD4, ATCAY, AFF4, NCAM1, CLIP3, DAB2IP, ACTR1A, CELSR2, PTMS, APP, ARHGAP35, UBQLN1, NDFIP1, NOMO1, GDI1,
ADGRB2, CRMP1, TRIM2, STMN4, PLXNA1, NRCAM, BAG6, FAM171A2, PNMA1, USP11, MAP2, MAGED1, SPAG9, SMARCA4, KLC1, SMARCC2, RBFOX2, PPP2R1A, B4GALNT4, ATN1, DBN1, ACAP3, MAP4K4, APBB1, KIF5C,
MTSS2, KIDINS220, CSNK1E, ENO2, NREP, C14orf132, GSK3B, PRPF8, HUWE1, GNL1, USP5, NACAD, ATRN, VAV2, MAGED4B, HECTD4, NDRG4, TMEM132A, FEZ1, FSCN1, FXYD6, CTNNA2, DDB1, DVL3, CTIF,
EIF4G1, GNAS, ST8SIA2, ARHGAP33, MVB12B, PANK3, EIF4G2, INA, ENC1, MTCL2, KIF1A, PLXNA4, TAGLN3, RUFY3, CADM4, RP3-403A15.5, TUBB2A, MAPT, ANKRD52, DPYSL4, SEPTIN3, PTPRD, GAP43, USP22, APLP1,
PLCG1, ARHGAP21, CKAP5, ANK2, CLASP2, LSS, ATP9A, AGAP1, KIF1B, TUBA1A, ZFYVE9, RTN3, DPYSL3, STXBP1, PLPPR2, DCHS1, CLSTN3, NSG2, PRRC2B, YWHAE, HDLBP, ABL1, CELF3, NSD2, MEGF8,
CDK16, FAM219A, TAOK2, PTPN11, FAM168B, NYAP1, XPR1, MARCKSL1, TTC3, ACTG1, DYNC1H1, EPB41L1, GTF3C1, DCLK1, RUSC2, PRRC2A, PCBP4, TCAF1, RTN1, DCLK2, NONO, CDC42BPB, PPFIA3, IGSF3, PODXL2
